# smooth muscle contraction involved in micturition

Organism: Homo sapiens
Source: Gene Ontology annotations
Aspect: biological process
Evidence codes: IDA direct assay; IEA electronic annotation

The process leading to shortening and/or development of tension in the urinary bladder smooth muscle tissue involved in the expulsion urine from the body.

Genes annotated directly (2):
- KCNMA1 (potassium calcium-activated channel subfamily M alpha 1): involved in, IDA PMID:11641143
- TACR1 (tachykinin receptor 1): involved in, IEA

Identifier: GO:0060083
Parent terms: is a urinary bladder smooth muscle contraction; part of micturition
